# TDP-43 Proteinopathies

Organism: Homo sapiens
Source: Enrichr library DisGeNET
Set type: genes associated with a disease
Resource: https://www.disgenet.org

Genes (21):
- C9orf72 (C9orf72-SMCR8 complex subunit)
- ATXN2 (ataxin 2)
- TARDBP (TAR DNA binding protein)
- SOD1 (superoxide dismutase 1)
- GTF2H1 (general transcription factor IIH subunit 1)
- CHMP2B (charged multivesicular body protein 2B)
- SUGP1 (SURP and G-patch domain containing 1)
- CAMK2A (calcium/calmodulin dependent protein kinase II alpha)
- TPTEP2-CSNK1E (TPTEP2-CSNK1E readthrough)
- CDC7 (cell division cycle 7)
- PABPN1 (poly(A) binding protein nuclear 1)
- DCTN4 (dynactin subunit 4)
- RRM1 (ribonucleotide reductase catalytic subunit M1)
- NUP62 (nucleoporin 62)
- GRN (granulin precursor)
- KHDRBS1 (KH RNA binding domain containing, signal transduction associated 1)
- CSNK1E (casein kinase 1 epsilon)
- SQSTM1 (sequestosome 1)
- IGFALS (insulin like growth factor binding protein acid labile subunit)
- VCP (valosin containing protein)
- NIPA1 (NIPA magnesium transporter 1)
